Organism: Homo sapiens
Source: miEAA, miRWalk GO mature

microRNAs (14):
hsa-miR-122-5p hsa-miR-124-3p hsa-miR-1260b hsa-miR-128-3p hsa-miR-1301-3p hsa-miR-16-5p hsa-miR-196b-5p hsa-miR-23b-3p hsa-miR-26a-5p hsa-miR-26b-5p hsa-miR-324-3p hsa-miR-324-5p hsa-miR-615-3p hsa-miR-92b-3p

microRNA set: GO0006941 striated muscle contraction
